Organism: Mus musculus
Source: Mouse Genome Informatics, Mammalian Phenotype annotations of single-gene genotypes

Genes whose perturbation gives this phenotype (1):
- Dll1 (delta like canonical Notch ligand 1): Dll1<tm1Gos>/Dll1<tm2Gos> PMID:17194759

Further genes annotated to more specific terms (6):
Arhgap26, Mapk14, Mymk, Mymx, Syisl, Tmem182

Phenotype: abnormal myotube differentiation
any anomaly in the process in which a relatively unspecialized cell acquires specialized features of a myotube cell; myotube differentiation starts with myoblast fusion and the appearance of specific cell markers (this is the cell development step); then individual myotubes fuse to form bigger myotubes and start to contract
Identifier: MP:0030958
Parent terms: is a abnormal cell differentiation; is a abnormal myotube morphology
Child terms with annotated genes: abnormal myoblast fusion (6)
